Organism: Mus musculus
Source: TFLink, small- and large-scale evidence (part 2 of 3)

Targets, continued:
Rnf141, Srgn, Dnase2a, Gm9958, Dlat, Cdc26, Mydgf, Rbl2, U2af1l4, Atrnl1, Zfp449, Ube2i, Senp1, Pgap2, Cyp17a1, Drc7, Usp39, Macrod1, Gpbp1, Brd9, Ntn3, Rpl37a, Adam2, Oaz1, Eif4g2,
Fzd7, Stxbp6, Fam174c, Tex36, Arhgap11a, Minpp1, Nit2, Zkscan8, Lin7b, Armc8, Sdr42e1, Smox, Ifngr1, Slc17a6, Ubxn1, Mettl25, Ip6k1, Ipo4, Anapc13, Osbpl9, Rpl32, Mmut, Atxn2, Rbl1, Psmd8,
Aass, Rnf146, Ift57, Satl1, Stambp, Vps35l, Gatad2b, Acox3, Spaca7b, Usp1, Ywhaq, Defb51, Zfp58, Tmem248, Cbx1, Slc30a6, Stx16, Mex3c, Bpnt2, Fbxl18, Gria2, Vamp4, Rhbdd1, Pex16, Grb10,
Scrib, Pam16, Shisa3, Fam20b, Mrpl13, Tceal3, Serpinb9, Rfk, Dph3, Dcaf8, Aldoart2, Kcnj2, Kif20a, Frmd6, Asphd1, Bsg, Prpf4b, Gm43720, Rab4b, Mob4, Xkr8, Ebp, Meig1, Zfp512b, Qsox1,
Zkscan14, Acap3, Cfap161, Ewsr1, Pkib, Lonrf2, Tfpt, Ssr2, Gas7, Sel1l2, Zfc3h1, Sdcbp, Nxt2, Gfpt1, Cryzl1, Ift81, Scnn1a, Josd2, Cdipt, Cep295, Pla2g7, 4933430I17Rik, Rpia, Cwf19l1, Kpna6,
Khdrbs2, Telo2, Pfdn4, Zfp595, Ap4e1, Edf1, Nsrp1, Plaat1, 1700064H15Rik, Cyp4f37, Etv1, Zbtb7c, Rad54l2, Epm2aip1, Omg, Pibf1, Sox4, Pemt, Atp6v0c, Srp9, Qrich1, Tmem60, Med22, Dync2h1, Akt3,
Bub1b, Ap1b1, Otud6a, Rhobtb3, Mrm3, Ubr7, Arfip2, Mrps14, Aarsd1, Mphosph9, H2aj, Jpt2, Sp9, Galnt18, Krtap29-1, Usp48, Fbxo10, Dnajc8, Polr2d, Lysmd3, Chp1, Mettl14, Gfi1b, Pbx3, Kcnip4,
Zfp398, Casc3, Ifrd1, Ubxn10, 1700123K08Rik, Phf13, Cwc15, Snrnp25, Sccpdh, Fam135a, Spag5, Speer2, Nif3l1, Odad3, Pigk, Cdc45, Tm9sf3, Ssbp4, Kcne3, Glod4, Fastk, Gm28036, Hexa, Cenpo, Vps26b,
Crlf3, Trip4, Hacd2, Golga2, Scaf11, Ube2b, Pcgf6, Btbd8, Dgkz, Trmt2a, Snupn, Hmx1, Garin5a, Tmem144, Fmn1, Mien1, Cdkal1, Cpd, Slc25a53, Dscc1, Or6p1, Enc1, Psme3, Nherf1, Pagr1b,
Pbld2, Tbca, Slc35a4, Rbm27, Ehd4, Rragc, Scyl3, Bbs7, Prdm11, Plod3, Cdc20, Wdr95, Ube2v1, Ppp5c, Adad1, Dipk1b, Cdc37, Atox1, Acot13, Tcea2, Vpreb1a, Srr, Nkrf, Epb41l2, Tmem106c,
Vps29, Schip1, Apbb2, Gm10306, Rpn2, Armh3, Tsr3, Apex1, Hspa4, Cox7b2, Obi1, Csnk1d, Stard10, Arel1, Anxa5, Lef1, Mrpl51, Ctdsp2, Ccdc158, Tle3, Atp6v1f, Raf1, Mis18a, Il3ra, Tmem210,
Vps33b, Coprs, Arl5a, Bnip2, Cpt1a, Chrac1, Srsf10, Msmo1, Cabin1, Cacng2, Itprid2, Ammecr1l, Psmb3, Fgf9, Myo10, Zfyve27, Srsf5, Mtnd1, Ulk2, Hypk, Nufip2, Ell, Cimap3, Nxt1, Dync1li2,
Fbp1, Xpo7, Mgat2, Wac, Smc1a, Timm10, Orai1, Wdfy3, Qser1, Art4, Hnrnpf, Dusp13, Ctcf, Stk4, Zfp354c, Fam124a, Slc25a51, Itm2b, Ms4a19, St3gal4, Nek7, Rcn2, Rpl39, Tpt1, Brap,
Prss38, Coa5, Shroom3, Rab21, Rprd1a, Rnf17, Cnp, Tsc1, Arhgap26, Adgrg4, Nr2c2, Ndufs4, Mpc2, Cdk20, Gm20449, Exosc7, Plekhg4, Zfp518b, Misp3, Habp4, Plcl1, Myzap, Zbtb26, Dhx16, Fbrsl1,
Pard3, Ssx2ip, Tmem127, Nmrk1, Txnl4a, Mpg, Smpx, Adam11, Slc8b1, Snrnp27, Mafa, Bmpr1a, Taf5, Hspe1, Pacs1, Tpcn2, Atf7ip2, Gabrb1, Akirin1, Mapre1, Gm8127, Tmem220, Rps9, Tfb1m, Hectd2,
1700003F12Rik, Rasa1, Nme1, Rhog, Rnf38, Clec4g, Sash1, U2surp, Prc1, Rbpms2, Kifap3, Stt3a, Pdcd6, Ccdc110, Traj27, Wipf3, Trappc8, Rnf130, Dus2, Soat1, Selenbp1, Prr30, Ramacl, Agpat1, Rpl10l,
Ipmk, Akain1, Mettl15, Appl2, Fbxo11, Tal1, Zfp691, Slc23a2, Gfod2, Cep41, Engase, Mamld1, Ankrd13c, Rab14, Galk1, Rbak, Ppib, Dnaja1, Mtmr10, Kat14, Smarca4, Aldh7a1, Sf3b3, Matn3, 4931429L15Rik,
Chsy1, Serpinb6a, Hivep3, Colgalt1, Napb, Dnase1l1, Idh3g, Rbx1, Yju2, Nme6, Fbll1, Babam1, Tapt1, Zfp40, Vti1a, Ensa, Pelp1, Atp23, Nop2, Calu, Actr10, Olfm3, Creb3, Klhl17, Park7,
Gid8, Slc35e3, Cdc34, Grina, Zfp868, Terf2ip, Ppp2r3d, Pheta1, Skap2, Oip5, Plppr2, Tbc1d19, Plscr3, Polr1f, Phlpp2, Usp8, Nme2, Dsn1, Arhgef28, Erh, Tmf1, Naglu, Slc72a1, Syce1, Rpl12,
Mprip, Pcbp2, Prex1, Lmo4, Trappc6b, Vmn1r72, Sap30l, Klhl34, Hoxa4, Snap47, Mrps22, Odad4, Nasp, Zrsr2, Ngdn, Mpz, Ndufc1, Fam98c, Cers2, Pcdh11x, Pdk3, Gba1, Rnf157, Arl6, Pink1,
Zkscan17, Ddx19a, Ift46, Asf1b, Dnph1, Pccb, Ercc6l2, Nudt8, Whamm, Hormad2, Mycbp, Polr1c, Timm22, Glmn, Abl1, Nrdc, Itpk1, Nrgn, Vps13d, Mkrn2, Pdcd2l, Fbxo7, Evi5, Mapkbp1, Eeig1,
Lin37, Ndufb11, Psmd1, Pank2, Sbno2, Usp49, Snapin, Wdr82, Sgca, Zswim8, Brwd3, Elp2, Zscan26, Ube2d2a, Gm10778, AY074887, Dynlt2b, Ranbp2, Ttc6, Izumo1, Sh3glb1, Tyw1, Ctxn2, Trdmt1, Urod,
Ppp2r5d, Twsg1, Uqcrq, Spsb3, Uba1y, Pdk2, Sufu, Tgfbr1, Med15, Chd1l, Shc4, Sdhb, Fbxo45, Stxbp3, Triap1, Mbd4, Paxx, Stox2, Cops3, Ilf3, Gm10190, Pdia5, Utp4, Ubap2l, Mettl26,
Tnfaip8, St8sia3, Nol12, Misfa, Nme8, Sqle, Pgap3, Srebf2, Psma8, Psmg1, Gm7008, Ugt8a, Glud1, Slc47a2, Bcl3, Ebna1bp2, Nsl1, Mboat7, Zfp653, Lrrc72, Luc7l3, Cchcr1, Coq6, Tpmt, Snx8,
Spty2d1, Ubox5, Hspa9, Flvcr1, Rcc2, Marchf3, Dnai4, Mrpl57, Kbtbd6, Dgkd, Rec114, Stim2, Igf2bp3, Polr2b, Ccdc32, Mrpl20, Znrf1, Ece2, Tmem256, Fnta, Aftph, Plekhj1, Hipk4, Baz1b, Zfp933,
Sart3, Cgrrf1, Klhdc1, Ttc3, Cdt1, Slc7a3, Psen2, Rps11, Ints3, Mrps21, Fhit, Gm26938, Foxr2, Rnf44, Bod1l, Dgat1, Ppp2r5a, Hipk1, Otud4, Spg11, Prpf6, Tedc2, Sf3a2, Zfp748, Troap,
Commd1, Kdm3b, Muc17, Hnrnpab, Arl6ip5, Xylt2, Eif4e2, Hyal3, Jam3, Adh5, Zzz3, Cage1, Gabarap, Timeless, Negr1, Snx27, Gorasp2, Twf2, Gmps, Tle1, Rab2a, Rgs9bp, Ostm1, Rala, Rbks,
Gm5113, Kif1b, Adat1, Pwwp3a, Rhot1, Anks3, Actn3, Sdhaf4, Tmem125, Mllt11, Ccnj, Lrrc4c, Chmp2b, Dgcr2, Eif4a3, Lrch3, Cntnap5c, Mgat4e, Irf6, Septin11, Ice2, Grhpr, Adrm1, Lrrk2, Sucla2,
Ate1, Fan1, Nub1, Ahctf1, Prss37, Foxred1, Ano1, Brd7, Fdxacb1, Sgpp2, Ccar1, Evi5l, Atp5mc1, Fosl2, Hnrnpd, Mier1, Klhl2, Txndc12, Uspl1, Per3, Npcd, Slc67a2, Stom, Hnrnpll, Vsig10,
Ncapg, Chmp5, 4930558K02Rik, Utp15, Rnf32, Snapc1, Mon1a, Srrm2, Aste1, Mrps24, Rab3d, Atrx, Fancf, Bcl9, Rai1, Phka2, Exog, Fen1, N4bp1, Kir3dl2, Pdcd11, Flad1, Slc25a14, Gnl1, Ark2c,
Vrk3, Nudt21, Chmp1b2, Ift52, Ermp1, Mief2, Cnst, Rpl28, Stn1, Spred2, Usp28, Prr5, Ccdc178, Grhl1, Abcc10, Sirt6, Ndufs5, Sarnp, Pex12, Parpbp, Serf2, Zfp267, Mrpl21, Faap20, Cacna1h,
Msh2, Hspa1b, Khdc4, Gm28539, Acrv1, Sox17, Rab3gap1, Nt5c2, Coro1b, Selenom, Pofut1, Clcn7, Zbed4, Gstp1, Dnajc15, Alkbh7, Hsdl1, Terb2, Rab22a, Dpp7, Fam161a, Kif17, Echdc3, Armc3, H2ax,
Zfp90, Ndufb2, 2810408A11Rik, Atxn7l3, Rabl2, Jmjd4, Slc25a3, Gpi1, Zbtb38, Gbp2, Tbck, Exoc2, Trmu, Metrn, Nmnat3, Vps53, Itgbl1, Fam170a, Acss2, Maoa, Trp53rkb, Retsat, Scnm1, Calm1, Mplkip,
Bbs9, Atxn2l, Atat1, Ube2r2, Fam91a1, Cpn2, Zfp738, Smg5, Lrp8, Trub2, Gm28051, Dguok, Gon7, Zbtb9, Ndrg2, Ndufaf7, Lsm7, Kif22, Hsd17b12, Ehd2, Ddx54, Dis3l, Gda, Phf20, Sugt1,
Optn, Syce2, Gm10715, Abhd14a, Rin3, Cdc20b, Arhgap35, Sanbr, Sesn3, Tbc1d32, Hormad1, Cln3, Cspp1, Zkscan6, Lrfn4, Ppard, Exoc3, Selenok, Lin9, Atpsckmt, Pex13, Ak2, St6galnac4, Cdc14a, Zbtb34,
Snhg16, Arpc1a, Dcp2, Nptn, Pcna, Prr14, Plpbp, Tmem170b, Mrps27, Riok2, Sult1a1, Emc1, Iqgap3, Nsmf, Ncoa4, Itch, Usp9x, Plekhb2, Dym, 1700019A02Rik, Pard6b, Zfp142, Capn10, Uqcc1, Tmem68,
Dnah8, Irak4, Usp9y, Ankrd13b, Trim69, Coro1c, Pdzk1, Tmem39b, Klhl10, Rimkla, Rnf167, Mxd1, Pphln1, Upb1, Blm, Tubgcp4, Rfng, Mphosph10, Irak2, Phf20l1, Sesn2, Ppil3, P4ha1, Slc49a4, Slc7a5,
Slc2a6, Spata2, Pcdhgb4, Bloc1s4, Gen1, Acaca, Uchl1, Mrps11, Mrps5, Haus2, Trim37, Slc12a2, Leo1, Ca7, Sned1, Kbtbd7, Wdr64, Mpnd, Cx3cl1, Tcp11l1, Mrpl55, Zdhhc16, Parn, Tma7, Toporsl,
Itsn2, Sez6, Castor2, Atg12, Tcaim, Manf, Mastl, Filip1l, Ing4, Stk33, G2e3, Champ1, Nsmce3, Slc38a12, Rbm25, Abca14, Pon3, Uevld, Ass1, Fkbp7, Znhit6, Riok3, Drc3, Snrpc, Zc3h13,
Surf2, Cops9, Alad, Dusp12, Arf4, Agbl3, Rhob, Efemp2, Cfap52, Tmem201, Myo19, Pdia6, Hint1, Abca16, Ola1, Orc3, Dapk2, Dpagt1, Golga3, Psmc3ip, Ppp1r12b, Cdc42ep3, Lamtor2, Ppid, Rrh,
Rrm2, Npm3, Atr, Zfp958, Actr3b, Pigf, Ski, Crybg3, Mospd3, Rpusd2, Mrps28, Ube2d1, Zcchc14, Rpl27a, Xntrpc, Cimap2, Fabp12, Degs1, Iqcg, Zfp446, Sde2, CK137956, Smchd1, Arih1, Igdcc3,
Rock1, Paox, Fam120b, Cops6, Zswim1, Tbc1d16, Ost4, Ipo7, Rabgap1l, Ankrd28, Ppme1, 1700006A11Rik, Tma16, Cyp51, Entpd5, Syf2, Gpaa1, Pnma3, Ccdc121rt3, Atg2b, Ccdc122, Fuz, Adnp, Selenot, Hepacam2,
Srf, Mtnd5, Kcne5, Txndc8, Tmem41a, Capza1, Rexo5, Cypt1, Mier2, Stmn1, Ube2g2, Tmem240, Ccdc186, Mafg, Dcp1a, Yipf5, Tle4, Zbtb48, Swsap1, Dhx38, Atad2, Cftr, Palld, Arhgap1, Sgf29,
Mlycd, AA474408, Xlr4b, Hnrnpul1, Extl3, Lsm6, Smc1b, Ehmt2, Smpd3, Sec22b, Nopchap1, Lancl1, Ginm1, Crebl2, Zfp808, Rab8b, Kdm4d, Gorasp1, Myo5a, Ap1s1, Celsr2, Potefam1, Psmd12, Pgrmc2, Polr2k,
Tatdn3, Xtbd1, Als2, Ubxn6, 1700113H08Rik, Gm44503, Vma12, Ocel1, Gnl2, Zfp326, Dyrk1a, Msh4, Vmn1r4, Tmx4, Steap1, Ftl1, Gemin4, Dmrtb1, Hddc3, Gm11027, Col6a6, Apaf1, Vmn2r121, Ppm1f, Vps52,
Sptssa, Ndufb10, Acly, Tmie, Fam229b, Rtn3, Lrriq3, Ajuba, Cltb, Tstd3, Czib, Tmem39a, Cip2a, Npc1, Tex29, Sub1, Sacm1l, Ccdc14, B3gnt2, Rsl1d1, Rhoa, Pxk, Gzmn, Dctn2, Snx16,
Bcas2, Syngr2, Ap2b1, Esco2, Saysd1, Lhx8, Taf1b, Tspan15, Wfdc16, Fdxr, Bloc1s5, Trmt112, Pan3, Zfp839, Fam76b, Psap, Sap30, Tnfrsf9, Uvrag, A130057D12Rik, Mblac1, Hdhd2, Ankzf1, Cmas, Serinc1,
Tssk6, Cfap210, Actr5, Immp2l, Dync2li1, Tet2, Rfc3, Birc5, Mcm3ap, Vps54, Ogdhl, Ulk4, Gm6309, Ccdc167, Gm5475, Grk6, Mon2, Ptges3, Slu7, Eloc, Syap1, Gdi2, Epha8, Vps50, Efhc1,
Rps6ka6, Sp4, Dtd1, Glul, Tfb2m, Fastkd2, Prr14l, Mrpl15, Eif3e, Ibtk, Tgds, Fmr1nb, Uqcr11, Cdiptos, Mboat2, Vps4a, Aar2, Cibar1, Mical3, Rab4a, Iba57, Tmem260, Mapk3, Tasl2, Tmem168,
Mmp13, Alg2, Ube2d2b, Ppwd1, Rtf1, Mob1a, Itpripl1, Ap5b1, Phf12, Zc3h11a, Terb1, Mnt, Kcnab3, Cadm1, Rpl5, Creb1, Pik3ip1, Xpnpep3, Lmbr1, Srsf2, Prim2, Oxct2b, Sclt1, Tacc3, Insl6,
Mknk1, Ccdc192, Rnf138rt1, Ufl1, Wwp2, Zfp101, Tbc1d24, Ggps1, Obsl1, Rnf135, Tmem184a, Dlec1, Mllt3, Htr2b, Zdhhc13, Sepsecs, Ppp1r12c, Fn1, Il1rap, Nsun2, Rbm43, Zfp882, Gmppa, Herpud1, Zmat1,
Zfp592, Tiprl, Nfx1, Zfp65, Acrbp, Gm9, Alg9, Chtf8, Thada, Mapk14, Rab33a, Dbil5, Fth1, Topaz1, Dcaf10, Cfap44, Slc15a2, Pkdrej, Tceanc2, Etv4, Ptpn21, Zfpm1, Hirip3, Armc5, Large1,
Myo18a, Cpt2, 4933427D14Rik, Snx1, Amz2, Odf2l, Yipf2, Sptlc1, Laptm4b, Pbld1, Cnksr3, Maf1, Vmn2r98, Snx19, Mettl28, Enpp1, Itpa, Hmgb1, Slc48a1, Rab5a, Derl2, Kctd6, Cep63, Tmem9b, Zfp408,
Ccng2, Gm21738, Nuak2, Phldb3, F8, Myg1, Slc25a11, P2rx3, Slc35a5, Pin4, Arl6ip6, Rps27, Dennd4c, Zfp696, Mypop, Efcab7, Coq9, Mrpl39, Cenpa, Mterf2, Atxn10, Nfat5, D8Ertd738e, Igsf11, Ss18l2,
4933402D24Rik, Morn4, Dad1, Rapgef2, Zkscan5, Fhdc1, Anapc15, Pfn4, Spice1, Lamtor4, Armcx1, Pik3c3, Celsr3, Ndufa9, Scap, Unc13d, Fzd6, Wdr26, Nfkbil1, Acsl3, Rps19bp1, Gm11168, Fank1, Cyp2d26, Brd3,
Imp4, Bambi, Tpm3, Usp51, Usp10, Spg21, Peli1, Hars2, Zfp568, Cd320, Cyct, Rpl36a-ps1, Chtf18, Garem2, Rnf26rt, Znhit1, Rpl7l1, Wdr18, Ppm1m, Zcchc3, Fam53a, Mroh2b, Srp14, Dynlrb2, Atpaf1,
Rab11b, Noc4l, Spef1, Cpeb1, Ncln, Rbm4b, Vwa3b, Sec16a, Anxa2, Strap, Ranbp10, Clxn, Cfap300, Fam163a, Rmnd5b, Lig4, Strada, Zranb2, Lamtor5, Vps39, Gjc1, Kiz, Mtmr6, Thap1, Vhl,
Tbc1d14, Rpl35a, Dtx2, Morn5, Anapc4, Actg2, Rexo4, Prdm4, Lpin3, Vps72, Zmynd15, Gars1, Pcsk7, Creb3l2, Lipa, Pomgnt1, Fut8, Ppat, Prkd3, Tmem183a, Tnfrsf1a, Dicer1, Clec4a3, Wdr33, Elac2,
Rnf7, Aamp, Satb1, Tor1aip1, Tomm40l, Zfp719, Tmem184c, Parg, Gpd2, Smarcb1, Plekhh2, Gpr137, Dedd2, 4933421I07Rik, 4930469K13Rik, Ssrp1, Hspa8, Xrn1, Gpr88, Ube2z, Slc3a2, U2af2, Taok2, Fbxl12, Wdr59,
Agfg1, Klc2, Homez, Fam13b, Efcab11, Axl, Asb3, Atp1b3, Ing1, Hmgcr, Gnaq, Gm28778, Mgat4d, Afg3l1, Gtf2h5, Ak6, Mrpl9, Pfkfb2, Pacc1, Timm17b, Dlx2, Dolpp1, Dnai7, Gm21974, Tmed1,
Tmem135, Asb13, Hyal4, Psmd5, Sgtb, Cdc27, Spcs3, Fbxl3, Septin6, Gse1, Rbm4, Macrod2, Maco1, Dusp6, Cisd2, Hdgfl3, Eya3, Phactr3, Wdr17, Kif11, Otub1, Sumo1, Ccdc78, Unc50, Asxl3,
Eme1, Flii, Cflar, Mynn, Dnal1, Becn1, Pou2f1, Ndufb7, Ctsa, Aggf1, Mettl23, Asxl1, Homer1, Zgpat, Prpf31, Cfap91, Rab39a, Skp2, Ap4m1, Sf3b2, Bbs1, Prdx1, Gon4l, Zhx3, Dnm1,
Cdc73, Pym1, Fhad1, Hemk1, Atp13a2, 5730522E02Rik, Ptpn2, Rad51d, Ap2a1, Cdk1, Psmb6, Dph1, Tomm40, Abhd17b, Zfp994, Cfap74, Acox1, Kif6, Kcnc1, Ncoa6, Abtb1, Lyset, Dclk2, Mettl13, Ebag9,
Ift54, Apela, Zfp667, Dvl1, Lrrc58, Apool, Irf3, Itsn1, Hmg20a, Trappc10, Rttn, Nup205, Aldh16a1, Mtnap1, Selenof, Taf7l2, Hcn4, Paics, Ddx21, Gga3, Lacc1, Smarcd2, Myo9b, Adcy9, Vmp1,
Eqtn, Ccnb2, Gk5, Gm3115, Ywhag, Cd68, Mcu, Saxo4, Sirt4, Sem1, Ctc1, Arfrp1, Mob1b, Rnft2, Fkbp3, Cyb561, Zfp759, Septin10, Fam181a, Ppcs, Slc25a40, Txnl1, Atp2b4, Rbms1, Ap2s1,
Auts2, Fbxl9, Use1, Pcnp, Ccdc121rt2, Dcaf15, Marchf7, Ccna1, Slfn2, Rab11a, Snx12, Ndufaf4, Wdr5b, Kif14, Ubb, Amph, Tspan4, Actr6, Nup153, Hmces, Or2t43, Akip1, Nvl, Nsd2, Erich3,
Slc39a6, Kat8, P4htm, Mcf2l, Lrr1, Sofu1, Ints7, Slc44a2, Cd46, Polr1h, Auh, Usp19, Commd3, Ddx46, Slc7a2, Trnau1ap, Nop53, Zcchc13, Gabbr2, Slc17a9, Abhd12, Ilrun, Gm28047, Rpl11, Tlk1,
Anp32b, Abtb2, Trp53, Ccdc191, Chchd6, Atp6v1h, Csnk1g1, Tekt1, Arfgap1, Ppp2r3c, Ndufs3, Nelfe, Cdk2, Rab5if, Pcbp1, Jag1, Toe1, Ankrd52, Actl6a, Coq4, Vmac, Ppa2, 1500011B03Rik, Gm21985, Trim14,
Spryd3, Sytl2, Rbm7, Mrpl1, Rpgrip1l, Clec2m, Rnf4, Katna1, Cxcl1, Crtc3, Pkig, Cartpt, Osgepl1, Etv3, Zfp36l1, Mtres1, Krt13, Kif20b, Znrd2, Ddx27, Top1mt, Pkd2l2, Ssbp1, F8a, Net1,
Ubxn2a, Chd1, Cenatac, Pigt, Rab2b, Setd1a, Ptp4a1, Rab31, Mrpl24, Ttc14, Trpm1, Gpn1, Hccs, Zfp638, Ccdc81, Ckap5, Zer1, Syt10, Abcf3, Trim34a, Zfp879, Ppm1j, Washc5, Med10, Drc11l,
Dennd1a, Gtf2a2, Pafah1b1, Kdm4c, Pkd1l2, Gtsf2, Spam1, Slc8a2, Unc13a, Prkar1b, Ufd1, Zbtb44, 1810024B03Rik, Aurkaip1, St3gal2, Alg3, Ak7, Sephs2, Msh3, Rfc4, Rps5, Tgfbrap1, Camk2d, Pdik1l, Nol8,
Rpl4, Tusc1, Tmem70, Nudt1, Uqcr10, Smim10l1, Banf1, Rbm34, Hopx, Or51h5, Zpbp2, Synrg, Naa60, Chrnb2, Zbtb6, Pex1, Frmd8, Nhej1, Lox, Lrpap1, Tmco1, Dlx6, Snrpa1, Hs6st1, Hmbs,
Slc39a13, Apc, Sirt3, Itm2c, Lzic, Smc3, Uqcc5, Cdyl, Papolb, Parp6, Zbtb5, Plcb3, Psph, Kdf1, Tmed9, Map3k2, Gdpd4, Cd55, Pmm1, A430033K04Rik, Dll3, Rif1, Commd8, Def6, Gnpda1,
Spout1, Sec24d, Klc4, Rdh10, Asic1, Spi1, Cry1, Atf7ip, Shprh, Mettl21a, Vipas39, Zfp583, Mroh1, Add3, Rtel1, Usp40, Zdbf2, Slc9a1, Nono, Dpy19l4, Fam163b, Armh1, Psmb4, Mtmr12, Gss,
Fam50a, Zfp523, Ccdc25, Lsm1, Plcb4, Afg2a, Ndufa13, Prpf38b, Ufsp2, Ncoa7, Dcps, Mcmbp, Eno4, Atad1, Strbp, Cdh2, Rnf113a1, Trio, Aqp11, Map3k4, Pdia4, Trak2, Ogdh, Hdac4, Mrps23,
1700010I14Rik, Hddc2, Nptx2, Mmgt1, Dynlt5, Ap3s1, Pja1, Paxip1, Cul4b, Pomgnt2, Cbx6, Msrb3, Recql, Spata22, Dixdc1, Mylk, Ankrd29, Stag2, Cpsf6, Pycr1, Mast3, Zbtb46, Traf6, BC049762, Atg101,
Ring1, Psmb1, Maea, Zfp229, Ubtd2, Selenop, Mettl8, Nbeal1, Kpna1, Sirpa, Kctd9, Fam162a, Ckap2l, Mus81, Ptpn20, Dennd2a, Gnpda2, Ift22, U2af1, Or5bh3, Trappc2l, Rsf1, Asl, Med13, Tmem50b,
Gdpd5, Ndufa1, Mrps30, Eif3l, Ssh2, Mrpl30, Ncapg2, Banp, Rxrb, Ino80c, Elmod3, Hsf2, Cfap157, Spata9, Luc7l, Cul3, Polr1a, Zfand1, Rps6kb2, Taok3, Paqr9, Zmym3, Igf1r, Prmt7, Mterf3,
Phc2, Plekha1, Csgalnact2, Fmo1, Kif21b, Bcar3, Mgst1, Slc4a1ap, Mamdc4, Ripk1, Syndig1l, Tlcd2, Luc7l2, Utp23, Plekhm3, Pdxdc1, Myl12a, Nap1l4, Fmr1, Slc25a28, Eef1akmt4, Dlg1, 4930596D02Rik, Ube2q1, Htra2,
Mfsd11, Pcbp4, Atg4b, Abcd4, Alkbh4, Ubc, Zfp334, Eif2s2, Ftsj1, Mapk11, Rhobtb2, Cops7a, Gde1, Unc13b, Rxfp2, Fastkd5, Ppm1b, Gfra4, Sdr39u1, Speer4f1, Gzf1, Ankrd26, Nbn, Prss47, Tbc1d2,
Ttll8, Vrk1, Nuf2, Slc22a5, Exosc2, Rft1, Mrpl12, Cdrt4, Zfp821, Rangap1, Parp4, Gm20517, 4921524L21Rik, Fcho2, Gm27029, Tmem222, Ptbp3, Nck1, Psma5, Nmbr, Lyrm7, Rabepk, Scrn3, Ino80b, Rita1,
Coq10b, Sec23b, Sgms1, Ccbe1, Or52ab4, Fam76a, Klhl18, Wars1, Racgap1, Rps6, Nutf2, Dnajc7, Tnip1, Ip6k2, Wdsub1, Ric8a, Tsnaxip1, Oprm1, Cfap126, Gm10775, Gpsm2, Plekhh1, Tmem182, Styxl1, Txn2,
Sae1, Peli3, Trp53inp2, Galnt3, Adam29, Mrpl17, Vash2, Mrpl50, Adipor2, Spring1, Acot8, Ppp1r13b, Snrpf, Vcpkmt, Repin1, Pcf11, Nfkbid, B230217C12Rik, Aco2, Syt14, Lancl2, Tmem109, Ap2m1, Trappc2b, Entr1,
Zwint, Tox4, Svop, Mrpl37, Ube2e2, Tex30, Magea2, Ralgapa2, Ttyh3, Phf3, Atp5pd, Pla2g6, Stil, Nhlrc2, Armc1, Ndc80, Rnf14, Gca, Rab11fip2, Axin1, Wdr12, Actrt3, Dbnl, Kdm5b, Sh3bgrl2,
Dcaf17, Lyst, Cd274, Bag1, Mtmr4, Eif4a2, Terf2, Usp47, Shld1, 1700003H04Rik, Ubqln4, Exo1, Igsf9, Tmem131l, Ppp3r1, Cox16, Muc1, Spata6l, Abcg2, Zfp945, Pyroxd1, Kcnq5, Mcidas, Wdr36, Dag1,
Bcl2l11, Vps4b, Plekhh3, Fads1, Eif5, Atl2, Prcc, Ahcy, Iah1, Dck, Tmem175, Ddx4, Nckap1, Morn2, Acad12, Dydc1, Tmem87a, Tufm, Glis1, Tmem38a, Pdcd6ip, Fars2, Smg1, Fam114a2, Madd,
Carnmt1, Dpp3, Gabarapl2, 4930535I16Rik, Arhgef39, Maml1, Ctsd, Nup50, Mgst3, Tbc1d5, Klhdc10, Adsl, Prpsap1, Zmynd8, Dennd6b, Rae1, Hexb, Ptcd1, Ndufa6, Ten1, Cwc22, Or2ag2b, Vdac2, Mrpl58, Rbsn,
Atp6v0e2, Tbc1d22b, Alg10, Wsb2, Hipk3, Pdcd2, Spef1l, Pspc1, Dr1, Slc6a6, Zbtb25, Mapk8ip2, Mttp, Ttc29, Ptprs, Mro, Sugp2, Cep97, Adam30, Axin2, Pcmt1, Ankrd10, Rpl27, Shcbp1l, Brms1,
Prss39, Timm13, Rpp25l, Tmem79, Rrm1, Gmfb, Ccdc150, Mocs1, Sf3a3, Mrpl36, Gprasp2, Ascc1, Tcp1, Ptchd3, Garin2, Ddx20, Mef2d, Ikbip, Zxdc, Fbxw2, Rdh13, Max, Tinf2, Gdf9, Wdr89,
Taf1c, Ttr, Cyfip1, Zfr, Ostn, Me2, Napa, Rpn1, Syngr4, Zmynd11, Myo6, Ddx39a, Srfbp1, Klf2, Ppp4r3b, Upp2, Tnfaip3, Papola, Calr3, Prdm15, Ubr1, Bbof1, Fam227b, Macf1, Vwa8,
Map1lc3b, Rassf1, Zkscan1, Rptor, Tcf4, Rasgef1c, Ube2j2, Pip4k2b, Psmb2, Cdo1, Zfp865, Spata20, Pcdhgb7, Nemp1, Oxnad1, Bfsp2, Aff1, Odf4, Tln1, Klhl36, Slc44a1, Dgkk, Epsti1, Cope, Ppp4r3c2,
Sar1a, Arhgef1, Dnah6, Cep57, Zc3hav1l, Ift172, Zfp236, Trmt10a, Kdelr3, Cntln, Orai3, BB014433, Cox7c, Otud1, 8030474K03Rik, Cfap410, Map3k1, Snrk, Akap5, Psmd6, Aspa, Sun3, Grin2b, Bms1, Spata4,
Rhobtb1, Kmt5c, Cep19, Srp19, Trim44, Nlrp14, Tyw5, Fbf1, Fbxw11, Ciapin1, Arhgap44, Mbip, Rfx7, Ccnl2, Gpat3, Epb41l5, Dclre1a, Klf7, Elac1, Uvssa, Zfp7, Naga, Pkn3, D1Pas1, Nrtn,
Gsk3a, Ei24, Gmeb2, Nol9, Stx8, Fam8a1, Commd6, Pramel17, Btf3, Pcmtd2, Aptx, Rrbp1, Gpr19, Sall2, Ccdc30, Trib1, Apoo, Rbmxl2, Pnpt1, Tomm6, Slc29a1, Sh3gl1, Fem1a, Gpx8, Wdr48,
Slc71a2, Ap5m1, Fanci, Fabp9, Acp2, Cdk5rap3, Man2c1, Rpl39l, Phf21b, Spata1, Prmt5, Zfp276, Mylip, Smc2, Hspg2, Gramd1a, Cdc50a, Dap, Mri1, Cdca2, Unc119, Naa16, Pla2g12a, Pgp, Acadsb,
Pgbd5, Stoml1, Dnmt3b, Gm7073, Sgta, Hmgn1, Kctd10, Acvr1b, Hnrnph3, Drc1, Ptcd2, Cdc42ep2, Lrrc1, Tnks2, Ebf3, Rpl9, Fancg, Faf1, Dmac2l, Rccd1, Syngr1, Cdk5rap2, E2f6, Tspoap1, Chmp4b,
Cimip2c, Dmc1, Pex11b, Rbck1, Slc30a4, Magohb, Nt5el, Lca5l, Smco2, Ccser2, Polg2, Dtymk, Bud13, Rwdd2a, Nemp2, Wdr55, Uty, Ndufa10, Zfp263, Tysnd1, Cd151, Erbb4, Esyt2, Zfp280d, Wbp11,
Spart, Safb, Dnah7b, Hmox2, Stard8, Ppp2r1a, Ctr9, Dcaf7, Aph1b, Ttc23, Snx13, Pdap1, Crtc1, Naa15, Kntc1, Mpzl3, Efcab14, Mat2b, Prkab1, Tcf24, Gm9881, Eif2s1, Atg16l1, Slc31a1, Cnppd1,
Ankrd68, Mpzl1, Zfp668, Synpo2, Rab5b, Relch, Sema3f, Nup58, Szt2, St7, Ogt, Nampt, Traf7, Tnpo1, Ifih1, Wdr83os, Gm28043, Vma21, Hagh, Smad6, Ythdf1, Tmem94, Atp5mg, Pgbd1, Zfp532,
Gm5464, Dcun1d5, Upk3bl, Hcfc2, Csnk1g2, Get1, Wdr62, Cox19, Cog6, Tfcp2, Plod1, Mmadhc, Spata31, Arc, Fam170b, Nprl2, Calr, Cpped1, Emc3, Lsm2, Rit1, Dynll2, Gm11042, Ing5, Ap1s2,
Tmem141, Gm9837, Fam228a, Lta4h, Borcs6, Phyh, Dusp3, Mad2l2, Fam98a, Wdr41, Gm21992, Spdye4c, Agtr1a, Gipc1, Manea, Vti1b, Pgk2, Cep72, Stam, Bard1, Pqbp1, Pcgf5, Stx5a, Tmem237, Eif3c,
Ube2q2, Trim26, Naalad2, Zfp768, Nphp3, Wdr75, Pigo, Zbtb37, Efhd2, Plin3, Prpf40a, H3-3a, Sp100, Eral1, B3galnt2, Cnbp, Ect2, Ddhd2, 3110001I22Rik, Zik1, Slc45a4, Tpr, Pfas, Cog2, Ddx23,
Cggbp1, Vegfd, Med9, Higd2a, Fam53c, Tktl1, Tmem243, Lsm4, Tmem53, Gins4, Spata45, Morc2a, Srebf1, Msantd2, Zfp397, Trim23, Dnajc24, Zfp266, Cdc42, Kdm4a, AW554918, Taco1, Magt1, Xpr1, Uso1,
Neil2, Kifbp, Foxn2, Ciao2b, Mtln, Cbx7, Ldlrap1, Card19, Herc3, Tmed5, Adgre5, Tmem35b, Mak16, Pdzk1ip1, Chi3l1, Ppp1r3c, Cops4, Umps, Pmm2, Shcbp1, Dagla, Srsf11, Nabp1, Mkks, Esx1,
Atxn7l2, Zfp606, Lypla1, Pias1, Sec62, Ndufaf8, Tmem270, Marf1, Aldoc, Lamp5, Srsf4, Ccnyl1, Ankrd48, Ppp1r3e, Slc10a3, Sack1a, Crocc, Meis1, Tent4b, Arfgap2, Aadacl2fm3, Naa35, Mmab, Sec61a1, Mlh1,
Csrnp2, Kbtbd11, Gnpnat1, Mrps25, Knl1, Ecpas, Lysmd1, Uba6, Il11ra1, Limch1, Ralgds, Mrpl35, Ampd3, Smyd4, Tex50, Ccne2, Lrrc59, Nol4, 2310061I04Rik, Uqcc2, Srd5a3, Nhsl2, Bag6, Glcci1, Stk38,
Gsg1, Atp10d, Amn1, Commd7, Spata7, Zfp87, Fahd2a, Fez1, Slc38a7, Slf2, Ptprd, Zfp809, Eps15, Gm12258, Zscan20, Bcl2l1, Gbf1, Cib1, Rpl34, Psmd2, Cert1, Mutyh, Commd10, Timm17a, Rmi2,
Gpr158, Cspg5, Sppl3, Pfdn2, Fkbp9, Ddx11, Spa17, Ecsit, Slc30a5, Sez6l2, Suz12, Htatip2, Bltp1, Ttc23l, Rnf6, Ccnl1, Rufy2, Mlh3, Cfap58, Aimp2, Ttc39b, Zyx, Rpl24, Slc38a9, Heca,
Mettl16, Amotl2, Ddx50, Naprt, Tmem192, Cfap97, Herc4, Cntnap2, Eva1c, Atg9a, Synj1, Pds5a, Bckdhb, Aif1, Serinc3, Mea1, Zfp867, Uox, Plp2, Rnaseh2c, Enah, Ipo11, Myl10, Vcf1, Bap1,
Gtf2f1, Cdc23, Cdk9, Abcd1, Eif1ad, Gdi1, Zfyve19, Syt11, R3hcc1, Katnal2, Dnaaf11, Znrf3, Gtf3a, Phip, Eif3b, Egln2, Blvrb, Togaram1, Pik3r2, Foxp1, Yipf7, 1700028K03Rik, Galnt11, Efcab6, Grin1,
Fam193a, Recql4, Fhl4, Pafah1b2, Zbtb49, Smim14, Lin7c, Vamp2, Zfp593, Dpp8, Sycp1, Lonrf1, Vamp3, Ccdc15, Tbc1d13, Pcsk1n, Dock7, Taf13, Casp8ap2, Samd15, Mtrf1l, Rps25, Vmn1r235, Cdc25a, Sc5d,
Xrcc6, Pgap1, Yjefn3, Skil, Rasal2, Rplp2, Trmo, Golph3, Mcl1, Maneal, Rnf166, Ccdc107, Eif2a, Relt, Ccnd3, Cox6b2, Tmem225, Spata17, Prxl2b, Abce1, Prss54, Tm7sf2, Usp22, Hgsnat, Atp5mc3,
Msh5, Tdrkh, Xrcc1, Rdx, Dhrs2, Mzf1, Actrt1, Atf1, Exoc1, Srsf1, Mrto4, Rps6ka1, Bbs10, Cenpi, Leg1, Gnl3, Klhdc4, Mtmr1, Mrps26, Fitm2, Hmbox1, Pak2, Bad, Gtf3c1, Ift56,
Nradd, B9d2, Ift70a1, Cmc1, Zfp438, Slc35h1, Nav3, Cluh, Limk2, Tmem161a, Lrrc45, Psat1, Mcmdc2, S1pr4, Zfp819, Zfp36l2, Sec61g, Napg, Eps8, Marchf4, Zhx2, Atp6v0b, Zbed3, Rbm33, Necap2,
Ncdn, Ttc28, Kansl1, Rragb, Mrpl40, Vps41, Morc2b, Marchf6, Prelid3a, Rbm15, Mgarp, Ccl27a, Catip, Or5ak24, Rplp0, Ppp2cb, Rpf2, Tada3, Fbxl20, Rfx4, Wwox, Psma1, Klrc1, Crnkl1, Ccdc124,
Slc22a21, Mepce, Mcm10, Mterf4, Tmem101, Pls1, Rpl22l1, Ciao1, Fzd8, Ppp1r7, Haspin, Ifi27, Zdhhc25, Raph1, Dhcr24, Pak4, Hykk, Cnot2, Hnrnpa2b1, Rab1b, Rexo1, Acer3, Pold1, Klf5, Ints13,
Mrgbp, Ybx3, Ccdc28a, Enkd1, Ascc3, Zbbx, Phactr1, Cinp, Washc4, Or14j6, Vps8, Flywch1, Serpinb3d, Polr3e, Miga1, Atp5f1e, Acads, Wdr1, Tmem205, Chchd3, Cdk8, Cpz, Trub1, Calm2, Ift122,
Cetn3, Amot, Spmip11, Arl2bp, Dnajb4, Farsa, Jtb, Aknad1, Srl, Zfp672, Atp6v1d, Slc25a16, Eloa, Srsf6, Adck5, Skic3, Csmd1, Nubp1, Nt5e, Actg1, Rbm38, Supt4a, Wfdc15a, Ltn1, Iqcb1,
Tapbpl, Cfi, Cth, Ggcx, Men1, Ap1g2, Mdfic, Abhd17c, Ttc17, Ube2g1, Cxxc1, Qpctl, Tmem217, Arhgap39, Coa7, Bcas3, Vcp, Tatdn1, Psmg3, Tmem203, Tceal8, Zfp120, Thg1l, Srrm1, Man2b1,
Ccdc34, Bid, Setmar, Golga7b, Them4, Vac14, Cebpz, Cpne1, Ska3, Bmal1, Gemin2, Ormdl2, Rsrp1, Rab30, Rps28, Zfp710, Ppp6c, Pknox1, Iws1, Cdhr4, Polr3a, Cep290, Stt3b, Rps6ka3, Snrnp70,
Hnrnpm, Prxl2c, Eif2ak1, Zdhhc9, Cdan1, Osbpl8, Slc25a12, Cbln3, Ints2, Plekhm1, Fbxo42, Vmn2r111, Sertad3, Alyref, Rasa2, Ttll7, Ero1b, Gm10722, 4933428M09Rik, Ccdc127, Ccdc70, Spta1, Thbs3, Cplx3, Ice1,
Mdga2, Polr2a, Ccni, Exoc4, Cdyl2, Wdr38, Sycp3, Tsfm, Tnrc6b, Tbc1d1, Ptma, Xpa, Mecr, Gadd45b, Rfwd3, Dync1h1, Smdt1, Crot, Rrn3, Zfp93, Capn15, Smg7, Nat10, Arhgef26, Arhgap29,
Pnpla8, Pip4k2a, Lrig1, Gnptab, Nemf, Diaph1, Ssb, Gm10719, Ivns1abp, Rsrc1, Rsbn1, Ttc21b, Fip1l1, Slc22a4, Dnajc14, Tbc1d31, Ubl7, C1galt1c1, Ctxnd2, Phrf1, Sir2l1, Abcf2, Katnal1, Sike1, Prps1l1

Transcription factor: Tbpl1 (TATA box binding protein-like 1)
